# lycopene biosynthetic process

Organism: Arabidopsis thaliana
Source: Gene Ontology annotations
Aspect: biological process
Evidence codes: IDA direct assay

The chemical reactions and pathways resulting in the formation of lycopene.

Genes annotated directly (1):
- ZDS (zeta-carotene desaturase): involved in, IDA PMID:9914519

Identifier: GO:1901177
Synonyms: lycopene anabolism; lycopene biosynthesis; lycopene formation; lycopene synthesis
Parent terms: is a carotene biosynthetic process
